Melon necrotic spot virus: curated Gene Ontology annotations
Source: UniProt-GOA
Evidence codes: EXP inferred from experiment

host cell endoplasmic reticulum membrane (cellular component, GO:0044167)
- ORF3 (Double gene block protein 2): located in, EXP PMID:17610929

host cell mitochondrion (cellular component, GO:0033650)
- ORF1 (RNA-directed RNA polymerase): located in, EXP PMID:25372121
